# hereditary spastic paraplegia

Organism: Xenopus laevis
Source: Alliance of Genome Resources disease annotations
Evidence codes: IEA electronic annotation

A paraplegia that is characterized by progressive stiffness and contraction (spasticity) in the lower limbs.

Associated genes (18):
- hspd1.S (heat shock protein family D (Hsp60) member 1 S homeolog): implicated via orthology, IEA based on HSPD1 (Hsa)
- bscl2.L (Berardinelli-Seip congenital lipodystrophy 2 (seipin) L homeolog): implicated via orthology, IEA based on BSCL2 (Hsa)
- snapc4.L (small nuclear RNA activating complex polypeptide 4 L homeolog): implicated via orthology, IEA based on SNAPC4 (Hsa)
- als2.L (ALS2, alsin Rho guanine nucleotide exchange factor L homeolog): implicated via orthology, IEA based on ALS2 (Hsa)
- als2.S (ALS2, alsin Rho guanine nucleotide exchange factor S homeolog): implicated via orthology, IEA based on ALS2 (Hsa)
- fars2.L (phenylalanyl-tRNA synthetase 2, mitochondrial L homeolog): implicated via orthology, IEA based on FARS2 (Hsa)
- l2hgdh.L (L-2-hydroxyglutarate dehydrogenase L homeolog): implicated via orthology, IEA based on L2HGDH (Hsa)
- sod1.L (superoxide dismutase 1 L homeolog): implicated via orthology, IEA based on SOD1 (Hsa)
- aldh18a1.L (aldehyde dehydrogenase 18 family member A1 L homeolog): implicated via orthology, IEA based on ALDH18A1 (Hsa)
- kif1a.S (kinesin family member 1A S homeolog): implicated via orthology, IEA based on KIF1A (Hsa)
- spg21.S (SPG21, maspardin S homeolog): implicated via orthology, IEA based on SPG21 (Hsa)
- bscl2.S (Berardinelli-Seip congenital lipodystrophy 2 (seipin) S homeolog): implicated via orthology, IEA based on BSCL2 (Hsa)
- spast.L (spastin L homeolog): implicated via orthology, IEA based on SPAST (Hsa)
- kif1a.L (kinesin family member 1A L homeolog): implicated via orthology, IEA based on KIF1A (Hsa)
- spg21.L (SPG21, maspardin L homeolog): implicated via orthology, IEA based on SPG21 (Hsa)
- hspd1.L (heat shock protein family D (Hsp60) member 1 L homeolog): implicated via orthology, IEA based on HSPD1 (Hsa)
- spast.S (spastin S homeolog): implicated via orthology, IEA based on SPAST (Hsa)
- sod1.S (superoxide dismutase 1 S homeolog): implicated via orthology, IEA based on SOD1 (Hsa)

Further genes annotated to more specific terms (100):
reep1.S selenoi.L pnpla6.S c4h19orf12.S sptan1.L plp1.S selenoi.S b4galnt1.S vamp1.L erlin2.L atl1.S capn1.S atp5mc3.L ubap1.S nt5c2.L rtn2.S amfr.L gjc2.S ficd.S vps37a.S reep1.L capn1.L ampd2.S spg7.L reep2.L
ubap1.L atl1.L entpd1.L rnf170.L iba57.S plp1.L cyp7b1.L tmem63c.L slc33a1.L reep2.S tbcb.L spart.L ddhd1.S mag.L nt5c2.S ddhd1.L l1cam.S opa3.S sptssa.L ap4b1.L opa3.L nipa1.L abhd16a.L pi4ka.S tbcb.S
slc33a1.S erlin2.S gjc2.L arl6ip1.L ap4e1.S ap4s1.L dstyk.S fa2h.L washc5.S mars1.L b4galnt1.L kpna3.L pnpla6.L rnf170.S tecpr2.L mag.S kpna3.S gba2.S ficd.L ddhd2.L cyp2u1.L entpd1.S sptssa.S atp5mc3.S nfu1.L
ap4m1.S kif5a.S nfu1.S sptan1.S amfr.S zfyve26.L vamp1.S slc1a4.L rtn2.L spg11.L kif1c.S pcyt2.L mars2.L tfg.L dstyk.L vps37a.L tfg.S fa2h.S mars1.S arl6ip1.S uchl1.L uchl1.S pi4ka.L abhd16a.S kif5a.L

Identifier: DOID:2476
Synonyms: Charcot Marie Tooth Disease with Pyramidal Features, Autosomal Dominant; CMT with Pyramidal Features; familial spastic paraplegia; French settlement disease; Hereditary Motor and Sensory Neuropathy 5; hereditary motor and sensory neuropathy type V
Parent terms: is a motor peripheral neuropathy; is a paraplegia
Child terms with annotated genes: spastic ataxia 1 (2); Troyer syndrome (1); spastic ataxia 2 (1); spastic ataxia 3 (1); MAST syndrome (2); MASA syndrome (1); early-onset dystonia and/or spastic paraplegia (2); hereditary spastic paraplegia 70 (2); hereditary spastic paraplegia 79A (2); hereditary spastic paraplegia 87 (1); hereditary spastic paraplegia 88 (2); hereditary spastic paraplegia 89 (2); hereditary spastic paraplegia 90A (2); hereditary spastic paraplegia 90B (2); spastic tetraplegia, thin corpus callosum, and progressive microcephaly (1); hereditary spastic paraplegia 72B (2); hereditary spastic paraplegia 91 (2); hereditary spastic paraplegia 92 (2); hereditary spastic paraplegia 93 (2); neurodevelopmental disorder with behavioral abnormalities and childhood-onset spastic paraplegia (2); 3-methylglutaconic aciduria type 3 (2); hereditary spastic paraplegia 10 (2); hereditary spastic paraplegia 11 (1); hereditary spastic paraplegia 12 (2); hereditary spastic paraplegia 13 (2); hereditary spastic paraplegia 15 (1); hereditary spastic paraplegia 17 (2); hereditary spastic paraplegia 18 (2); hereditary spastic paraplegia 2 (2); hereditary spastic paraplegia 23 (2); hereditary spastic paraplegia 26 (2); hereditary spastic paraplegia 28 (2); hereditary spastic paraplegia 30 (2); hereditary spastic paraplegia 31 (2); hereditary spastic paraplegia 35 (2); hereditary spastic paraplegia 39 (2); hereditary spastic paraplegia 3A (2); hereditary spastic paraplegia 4 (2); hereditary spastic paraplegia 42 (2); hereditary spastic paraplegia 43 (1); hereditary spastic paraplegia 44 (2); hereditary spastic paraplegia 45 (2); hereditary spastic paraplegia 46 (1); hereditary spastic paraplegia 47 (1); hereditary sensory and autonomic neuropathy type 9 (1); hereditary spastic paraplegia 50 (1); hereditary spastic paraplegia 51 (1); hereditary spastic paraplegia 52 (1); hereditary spastic paraplegia 53 (2); hereditary spastic paraplegia 54 (1); hereditary spastic paraplegia 56 (1); hereditary spastic paraplegia 57 (2); hereditary spastic paraplegia 5A (1); hereditary spastic paraplegia 6 (1); hereditary spastic paraplegia 61 (2); hereditary spastic paraplegia 63 (1); hereditary spastic paraplegia 64 (2); hereditary spastic paraplegia 7 (1); hereditary spastic paraplegia 72A (2); hereditary spastic paraplegia 74 (1)
